# positive regulation of gastric mucosal blood circulation

Organism: Mus musculus
Source: Gene Ontology annotations
Aspect: biological process
Evidence codes: IEA electronic annotation; ISO sequence orthology

Any process that activates or increases the frequency, rate or extent of gastric mucosal blood circulation.

Genes annotated directly (3):
- Ptger3 (prostaglandin E receptor 3 (subtype EP3)): involved in, ISO
- Ptger2 (prostaglandin E receptor 2 (subtype EP2)): involved in, ISO; IEA
- Ghrl (ghrelin): involved in, ISO

Identifier: GO:1904346
Synonyms: positive regulation of stomach mucosal blood circulation; up regulation of gastric mucosal blood circulation; up regulation of stomach mucosal blood circulation; up-regulation of gastric mucosal blood circulation; up-regulation of stomach mucosal blood circulation; upregulation of gastric mucosal blood circulation
Parent terms: is a positive regulation of blood circulation; is a regulation of gastric mucosal blood circulation
Regulates: positively regulates gastric mucosal blood circulation
